# PMC2275788__F2

Organism: Homo sapiens
Source: Harmonizome dataset PFOCR Pathway Figure Associations 2023
Set type: pathway

Mapping Genetically Compensatory Pathways from Synthetic Lethal Interactions in Yeast (Pathway Figure Optical Character Recognition, )

Genes (13):
- ARL1 (ARF like GTPase 1)
- ARL3 (ARF like GTPase 3)
- BUB1 (BUB1 mitotic checkpoint serine/threonine kinase)
- BUB3 (BUB3 mitotic checkpoint protein)
- CDC73 (cell division cycle 73)
- RAD18 (RAD18 E3 ubiquitin protein ligase)
- RAD50 (RAD50 double strand break repair protein)
- RAD51 (RAD51 recombinase)
- RAD52 (RAD52 DNA repair protein)
- SAP30 (Sin3A associated protein 30)
- TAF9 (TATA-box binding protein associated factor 9)
- VPS29 (VPS29 retromer complex component)
- VPS51 (VPS51 subunit of GARP complex)

Study: PMC2275788
Link: https://pfocr.wikipathways.org/figures/PMC2275788__F2.html
